Relations of Homo sapiens RPS20 in curated interaction databases, through Pathway Commons

RPS20 interacts with AAR2 (BioGRID) [PMID 28515276]; AATF (BioGRID) [PMID 31363146]; ABCE1 (BioGRID) [PMID 35271311]; ABCF3 (BioGRID) [PMID 34079125]; ACE2 (BioGRID) [PMID 36057605]; ACO2 (BioGRID) [PMID 27684187]; ADRM1 (BioGRID) [PMID 35831314]; AGO2 (IntAct/BioGRID) [PMID 17932509, 19167051]; AGR2 (BioGRID) [PMID 30575818]; AHSA1 (BioGRID) [PMID 26693507]; AIMP2 (BioGRID) [PMID 35546148]; ANKRD17 (BioGRID) [PMID 34079125]; ANLN (BioGRID) [PMID 31586073]; APEX1 (BioGRID) [PMID 28986522]; APP (BioGRID) [PMID 21832049]; ARIH2 (BioGRID) [PMID 31253590]; ASCC2 (BioGRID) [PMID 34079125]; ASCC3 (BioGRID) [PMID 34079125]; ASF1B (BioGRID) [PMID 35831314]; ATF1 (BioGRID) [PMID 35271311]; ATG13 (BioGRID) [PMID 35271311]; ATXN2 (BioGRID) [PMID 34079125]; ATXN2L (BioGRID) [PMID 34079125]; ATXN3 (BioGRID) [PMID 30455355]; AURKB (BioGRID) [PMID 31586073].
RPS20 interacts with BAP1 (BioGRID) [PMID 35446349]; BARD1 (BioGRID) [PMID 22990118]; BIRC3 (BioGRID) [PMID 30948266]; BMI1 (IntAct/BioGRID) [PMID 34316702]; BMP4 (BioGRID) [PMID 27684187]; BRD4 (BioGRID) [PMID 31239290]; BTF3 (BioGRID) [PMID 33644029]; BTRC (BioGRID) [PMID 36199071]; BYSL (BioGRID) [PMID 34079125, 35271311]; CALM1 (BioGRID) [PMID 16512683, 35271311]; CALM2 (BioGRID) [PMID 16512683, 35271311]; CALM3 (BioGRID) [PMID 16512683, 35271311]; CAND1 (IntAct/BioGRID) [PMID 21145461]; CAPRIN1 (BioGRID) [PMID 34079125, 35271311]; CAPZA1 (BioGRID) [PMID 35831314]; CAPZA2 (BioGRID) [PMID 35831314]; CAPZB (BioGRID) [PMID 35271311, 35831314]; CARM1 (BioGRID) [PMID 35831314]; CBX8 (IntAct/BioGRID) [PMID 26496610]; CCDC43 (BioGRID) [PMID 34079125]; CCNF (BioGRID) [PMID 33729478, 36114006]; CCP110 (IntAct) [PMID 35709258]; CDC42 (IntAct/BioGRID) [PMID 31980649]; CDK2 (BioGRID) [PMID 21319273]; CDK5RAP2 (IntAct) [PMID 35709258].
RPS20 interacts with CDK7 (BioGRID) [PMID 36042349]; CDK9 (BioGRID) [PMID 26209609, 27684187]; CDV3 (BioGRID) [PMID 34079125]; CEBPZ (BioGRID) [PMID 34079125]; CEP192 (IntAct) [PMID 35709258]; CEP63 (IntAct) [PMID 35709258]; CFTR (IntAct) [PMID 29924966, 36012204]; CHD3 (BioGRID) [PMID 28977666]; CHD4 (BioGRID) [PMID 28977666]; CHMP4C (BioGRID) [PMID 31586073]; CIC (BioGRID) [PMID 29844126]; CIT (BioGRID) [PMID 31586073]; CNOT1 (BioGRID) [PMID 34079125]; CNOT2 (BioGRID) [PMID 34079125]; CNOT3 (BioGRID) [PMID 34079125]; COG4 (BioGRID) [PMID 22939629]; COPS5 (IntAct/BioGRID) [PMID 21145461]; COPS6 (IntAct/BioGRID) [PMID 21145461]; CREBBP (BioGRID) [PMID 32238831]; CSAG2 (IntAct) [PMID 32761762]; CSAG3 (IntAct) [PMID 32761762]; CSDE1 (BioGRID) [PMID 34079125, 35831314]; CSNK2A1 (BioGRID) [PMID 35271311]; CSNK2A2 (BioGRID) [PMID 35271311]; CTBP1 (IntAct) [PMID 31041561].
RPS20 interacts with CTCF (BioGRID) [PMID 30459231, 35271311]; CTNNB1 (BioGRID) [PMID 27684187]; CUEDC2 (BioGRID) [PMID 34079125]; CUL1 (IntAct/BioGRID) [PMID 21145461]; CUL2 (IntAct/BioGRID) [PMID 21145461]; CUL3 (IntAct/BioGRID) [PMID 21145461, 35563538]; CUL4A (IntAct/BioGRID) [PMID 21145461]; CUL4B (IntAct/BioGRID) [PMID 21145461]; CUL5 (IntAct/BioGRID) [PMID 21145461]; CYLD (BioGRID) [PMID 27591049]; DCPS (BioGRID) [PMID 29478914]; DDRGK1 (BioGRID) [PMID 32807901]; DDX21 (BioGRID) [PMID 35271311]; DDX3X (BioGRID) [PMID 34079125, 35831314]; DDX5 (BioGRID) [PMID 22939629]; DDX6 (BioGRID) [PMID 35271311]; DHX38 (BioGRID) [PMID 22939629]; DHX57 (BioGRID) [PMID 34079125]; DIMT1 (BioGRID) [PMID 27684187]; DNAJC2 (BioGRID) [PMID 35271311]; DOT1L (BioGRID) [PMID 35850772]; DRG1 (BioGRID) [PMID 35271311]; DUX4 (IntAct/BioGRID) [PMID 26816005]; DYNC1H1 (BioGRID) [PMID 35831314]; DYNC1LI2 (BioGRID) [PMID 35831314].
RPS20 interacts with E2F1 (BIND) [PMID 12808131]; ECT2 (BioGRID) [PMID 22990118, 31586073]; EEFSEC (BioGRID) [PMID 26344197]; EFTUD2 (BioGRID) [PMID 28515276]; EGFR (BioGRID) [PMID 28065597]; EIF2A (BioGRID) [PMID 34079125]; EIF2S3 (BioGRID) [PMID 35271311]; EIF3A (BioGRID) [PMID 22863883, 34079125]; EIF3B (BioGRID) [PMID 35271311]; EIF3C (BioGRID) [PMID 34079125]; EIF3CL (BioGRID) [PMID 22863883]; EIF3D (BioGRID) [PMID 22863883]; EIF3E (IntAct/BioGRID) [PMID 22863883, 26496610]; EIF3G (BioGRID) [PMID 34079125]; EIF3H (BioGRID) [PMID 22863883]; EIF3L (BioGRID) [PMID 22863883, 34079125]; EIF4B (BioGRID) [PMID 29228324, 34079125, 35831314]; EIF4E2 (BioGRID) [PMID 34079125]; EIF4G2 (BioGRID) [PMID 34079125]; EIF4H (BioGRID) [PMID 34079125]; EIF5 (BioGRID) [PMID 35271311]; ELOB (BioGRID) [PMID 35831314]; EMC9 (BioGRID) [PMID 35271311]; ENY2 (BioGRID) [PMID 35271311]; EPHA1 (IntAct/BioGRID) [PMID 35384245].
RPS20 interacts with ERBIN (IntAct) [PMID 31585087]; ESR1 (IntAct/BioGRID) [PMID 21182203, 21182205]; ESR2 (BioGRID) [PMID 29509190]; EXOC6B (BioGRID) [PMID 35831314]; EXOSC1 (IntAct/BioGRID) [PMID 26496610]; EZH2 (BioGRID) [PMID 36517590]; FANCD2 (BioGRID) [PMID 31180492]; FAU (IntAct/BioGRID) [PMID 22863883, 25901680, 29143818]; FBP1 (BioGRID) [PMID 32041737]; FBXO6 (BioGRID) [PMID 22268729]; FBXO7 (BioGRID) [PMID 27503909]; FBXW7 (BioGRID) [PMID 33658012]; FLT3 (IntAct) [PMID 31585087]; FMR1 (BioGRID) [PMID 34079125]; FN1 (BioGRID) [PMID 19738201]; FOLR1 (BioGRID) [PMID 34185411]; FUBP3 (BioGRID) [PMID 34079125]; FUS (IntAct/BioGRID) [PMID 27460707, 35271311]; FXR1 (BioGRID) [PMID 34079125]; FXR2 (BioGRID) [PMID 34079125]; FZR1 (BioGRID) [PMID 33306668]; G3BP1 (BioGRID) [PMID 34079125, 35271311]; G3BP2 (BioGRID) [PMID 34079125, 35271311]; GABARAP (IntAct) [PMID 20562859]; GABARAPL1 (IntAct) [PMID 20562859].
RPS20 interacts with GABARAPL2 (IntAct) [PMID 20562859]; GCN1 (BioGRID) [PMID 34079125]; GEMIN5 (BioGRID) [PMID 35831314]; GIGYF2 (BioGRID) [PMID 34079125]; GKAP1 (BioGRID) [PMID 34079125]; GNS (BioGRID) [PMID 35831314]; GPBP1 (BioGRID) [PMID 34079125]; GPBP1L1 (BioGRID) [PMID 34079125]; GPC1 (BioGRID) [PMID 27576135]; GRB2 (IntAct/BioGRID) [PMID 12577067, 19380743]; GSK3A (BioGRID) [PMID 27684187]; GSPT1 (BioGRID) [PMID 35271311, 35831314]; H1-1 (BioGRID) [PMID 33961781]; H1-4 (IntAct/BioGRID) [PMID 28514442]; H1-5 (BioGRID) [PMID 33961781]; H2AC11 (BioGRID) [PMID 33961781]; H2AC13 (BioGRID) [PMID 33961781]; H2AC15 (BioGRID) [PMID 33961781]; H2AC16 (BioGRID) [PMID 33961781]; H2AC17 (BioGRID) [PMID 33961781]; H3C1 (BioGRID) [PMID 26527279]; H3C10 (BioGRID) [PMID 26527279]; H3C11 (BioGRID) [PMID 26527279]; H3C12 (BioGRID) [PMID 26527279]; H3C2 (BioGRID) [PMID 26527279].
RPS20 interacts with H3C3 (BioGRID) [PMID 26527279]; H3C4 (BioGRID) [PMID 26527279]; H3C6 (BioGRID) [PMID 26527279]; H3C7 (BioGRID) [PMID 26527279]; H3C8 (BioGRID) [PMID 26527279]; H4C1 (BioGRID) [PMID 30804502]; H4C11 (BioGRID) [PMID 30804502]; H4C12 (BioGRID) [PMID 30804502]; H4C13 (BioGRID) [PMID 30804502]; H4C14 (BioGRID) [PMID 30804502]; H4C15 (BioGRID) [PMID 30804502]; H4C16 (BioGRID) [PMID 30804502]; H4C2 (BioGRID) [PMID 30804502]; H4C3 (BioGRID) [PMID 30804502]; H4C4 (BioGRID) [PMID 30804502]; H4C5 (BioGRID) [PMID 30804502]; H4C6 (BioGRID) [PMID 30804502]; H4C8 (BioGRID) [PMID 30804502]; H4C9 (BioGRID) [PMID 30804502]; HABP4 (BioGRID) [PMID 34079125]; HBS1L (BioGRID) [PMID 26344197, 34079125]; HDAC6 (BioGRID) [PMID 35676659]; HDLBP (BioGRID) [PMID 34079125]; HEATR6 (BioGRID) [PMID 35831314]; HELZ (BioGRID) [PMID 34079125].
RPS20 interacts with HEXIM1 (BioGRID) [PMID 29845934]; HEY1 (BioGRID) [PMID 27129302]; HMGB1 (IntAct/BioGRID) [PMID 29721183]; HMGB2 (BioGRID) [PMID 35271311]; HNF4A (BIND) [PMID 14988562]; HNRNPF (BioGRID) [PMID 35831314]; HNRNPK (IntAct/BioGRID) [PMID 16518874, 35831314]; HSP90AA1 (BioGRID) [PMID 22939629]; HSPA1A (BioGRID) [PMID 32687490]; HSPA1B (BioGRID) [PMID 32687490]; HSPA5 (BioGRID) [PMID 36042349]; HSPA7 (BioGRID) [PMID 32687490]; HSPA8 (BioGRID) [PMID 32687490]; IBTK (BioGRID) [PMID 34079125]; IGF2BP1 (BioGRID) [PMID 34079125]; IGF2BP2 (BioGRID) [PMID 34079125]; IGF2BP3 (BioGRID) [PMID 34079125, 35031058]; IKBKG (IntAct) [PMID 14743216]; IL7R (BioGRID) [PMID 23151878]; ILF2 (BioGRID) [PMID 22939629]; ILF3 (BioGRID) [PMID 22939629, 35271311]; IMPDH2 (BioGRID) [PMID 35831314]; INS (BioGRID) [PMID 32457219]; IPO5 (BioGRID) [PMID 35831314]; ITFG1 (BioGRID) [PMID 25437307].
RPS20 interacts with ITGA4 (BioGRID) [PMID 22623428]; JUN (IntAct) [PMID 25609649]; KIF14 (BioGRID) [PMID 31586073]; KIF20A (BioGRID) [PMID 31586073]; KIF23 (BioGRID) [PMID 31586073]; KIF5B (BioGRID) [PMID 35831314]; KLC1 (BioGRID) [PMID 35831314]; KPNA5 (IntAct) [PMID 25158218]; KRAS (BioGRID) [PMID 27684187]; KRT17 (BioGRID) [PMID 29859926]; KRT6B (BioGRID) [PMID 34079125]; LARP1 (BioGRID) [PMID 34079125, 35831314]; LARP1B (BioGRID) [PMID 34079125]; LARP4 (BioGRID) [PMID 34079125, 35831314]; LARP4B (BioGRID) [PMID 34079125]; LARP7 (BioGRID) [PMID 26725010, 29845934]; LGALS3 (BioGRID) [PMID 24755837]; LIN28A (IntAct/BioGRID) [PMID 33961781, 34816099]; LOXL2 (BioGRID) [PMID 31409639]; LRRK2 (IntAct) [PMID 24725412, 24947832, 31046837]; LSM12 (BioGRID) [PMID 34079125]; LSM14B (BioGRID) [PMID 34079125]; LTV1 (BioGRID) [PMID 34079125]; LYN (BioGRID) [PMID 34079125]; MAP1LC3A (IntAct) [PMID 20562859].
RPS20 interacts with MAP1LC3B (IntAct) [PMID 20562859]; MAP3K14 (IntAct) [PMID 14743216]; MAP3K20 (BioGRID) [PMID 34079125]; MAP4 (BioGRID) [PMID 22939629, 26344197]; MAPK14 (IntAct/BioGRID) [PMID 31980649]; MAPT (IntAct) [PMID 26269332, 35063084]; MAX (BIND) [PMID 12808131]; MCM2 (BioGRID) [PMID 25963833]; MCMBP (BioGRID) [PMID 35831314]; MCTS1 (BioGRID) [PMID 35831314]; MDM2 (IntAct/BioGRID) [PMID 17373842, 19656744, 23874713]; MDM4 (BioGRID) [PMID 23874713]; MEN1 (BioGRID) [PMID 35850772]; MEPCE (BioGRID) [PMID 29845934]; METAP2 (BioGRID) [PMID 35271311]; MKRN2 (BioGRID) [PMID 34079125]; MPHOSPH6 (BIND/IntAct/HPRD) [PMID 15231747]; MRE11 (BioGRID) [PMID 35831314]; MRPL1 (BioGRID) [PMID 26344197]; MRPL14 (BioGRID) [PMID 22939629]; MRPL18 (IntAct/DIP) [PMID 25866880]; MRPL23 (BioGRID) [PMID 22939629]; MYC (BIND/BioGRID) [PMID 12808131, 29467282, 35013218]; MYCN (BioGRID) [PMID 35013218]; MYLK (BioGRID) [PMID 34079125].
RPS20 interacts with NAA15 (BioGRID) [PMID 35831314]; NAA40 (BioGRID) [PMID 33916271]; NCAPH (BioGRID) [PMID 35271311]; NCBP1 (BioGRID) [PMID 35831314]; NCBP2 (IntAct) [PMID 32960270]; NCBP3 (IntAct) [PMID 32960270]; NCL (BioGRID) [PMID 27049334]; NDRG1 (IntAct/BioGRID/HPRD) [PMID 17220478]; NEDD8 (IntAct/BioGRID) [PMID 18274552, 21145461]; NEK4 (IntAct/BioGRID) [PMID 25798074]; NFX1 (BioGRID) [PMID 31059266, 34079125]; NINL (BioGRID) [PMID 26485645]; NLRP12 (IntAct) [PMID 32226298]; NPM1 (IntAct/BioGRID) [PMID 25349213, 26496610, 35271311]; NPM3 (BioGRID) [PMID 35271311]; NR2C2 (BioGRID) [PMID 30463901]; NRAS (IntAct/BioGRID) [PMID 18230642, 18624398]; NUDCD2 (BioGRID) [PMID 32665550]; NUFIP2 (BioGRID) [PMID 34079125]; NUMA1 (BioGRID) [PMID 35831314]; NUP42 (BioGRID) [PMID 34079125]; OTUB1 (BioGRID) [PMID 35831314]; OTUD4 (BioGRID) [PMID 34079125]; OXR1 (BioGRID) [PMID 35831314]; PABPC1 (BioGRID) [PMID 34079125].
RPS20 interacts with PABPC4 (BioGRID) [PMID 34079125]; PAGE4 (BioGRID) [PMID 32698014]; PAK4 (IntAct) [PMID 29100370]; PALS2 (BioGRID/HPRD) [PMID 15231747]; PAXIP1 (BioGRID) [PMID 22990118]; PCBP1 (BioGRID) [PMID 35102251]; PCNA (IntAct) [PMID 26030842]; PDE4B (BioGRID) [PMID 34039624]; PDZD8 (BioGRID) [PMID 35271311]; PGRMC1 (BioGRID) [PMID 22939629]; PHB1 (BioGRID) [PMID 27025967]; PHF8 (BioGRID) [PMID 34079125]; PIAS1 (BioGRID) [PMID 34537242]; PIH1D1 (BioGRID) [PMID 28515276]; PIK3CA (IntAct/BioGRID) [PMID 18230642, 18624398]; PLEKHO1 (IntAct/BioGRID) [PMID 18230642, 18624398]; PNO1 (BioGRID) [PMID 22863883]; POC5 (IntAct) [PMID 35709258]; POLR2A (BioGRID) [PMID 22939629]; PPP1CC (BioGRID) [PMID 30344098]; PPT1 (BioGRID) [PMID 26217791]; PRC1 (BioGRID) [PMID 31586073]; PRKN (BioGRID) [PMID 24244333, 32929329, 35256949, 35509820]; PRMT3 (BioGRID) [PMID 35831314]; PRNP (BioGRID) [PMID 36543142].
RPS20 interacts with PRPF8 (BioGRID) [PMID 28515276]; PRRC2A (BioGRID) [PMID 34079125]; PRRC2B (BioGRID) [PMID 34079125]; PRRC2C (BioGRID) [PMID 34079125]; PSMB6 (BioGRID) [PMID 35831314]; PSMD1 (BioGRID) [PMID 34079125]; PSMD10 (BioGRID) [PMID 35831314]; PSMD4 (BioGRID) [PMID 34079125]; PSMD9 (BioGRID) [PMID 34077860]; PSPC1 (BioGRID) [PMID 35271311]; PTEN (BioGRID) [PMID 26561776]; PTPN1 (BioGRID) [PMID 35831314]; PUM1 (BioGRID) [PMID 34079125]; PYM1 (BioGRID) [PMID 22863883]; RABAC1 (BioGRID) [PMID 21988832]; RACK1 (IntAct/BioGRID) [PMID 22863883, 25901680, 29143818, 35271311]; RAD1 (IntAct/BioGRID) [PMID 24981860]; RAD21 (BioGRID) [PMID 22145905]; RAD50 (BioGRID) [PMID 35831314]; RALY (BioGRID) [PMID 22939629]; RARA (BioGRID) [PMID 25349213, 26496610, 35271311]; RBM14 (BioGRID) [PMID 35271311]; RBM39 (BioGRID) [PMID 28302793, 35271311]; RBM42 (BioGRID) [PMID 35271311]; RBM45 (IntAct/BioGRID) [PMID 26979993].
RPS20 interacts with RBM8A (BioGRID) [PMID 35271311]; RBMS1 (BioGRID) [PMID 34079125]; RC3H1 (BioGRID) [PMID 26170170, 30209976]; RC3H2 (BioGRID) [PMID 30209976]; RECQL4 (BioGRID) [PMID 29229926]; REEP6 (BioGRID) [PMID 21988832]; REST (BioGRID) [PMID 27976729]; RIOK1 (BioGRID) [PMID 21081503, 34079125]; RIOK3 (BioGRID) [PMID 34079125, 35271311]; RNF10 (BioGRID) [PMID 34079125]; RNF113A (BioGRID) [PMID 35819319]; RNF123 (BioGRID) [PMID 29676528]; RNF31 (BioGRID) [PMID 27545878]; RPA1 (BioGRID) [PMID 35831314]; RPA2 (BioGRID) [PMID 35831314]; RPA3 (BioGRID) [PMID 35831314]; RPL10 (IntAct/BioGRID) [PMID 26344197, 26496610]; RPL10A (IntAct/BioGRID) [PMID 22939629, 25901680, 26344197, 29143818]; RPL10L (IntAct) [PMID 25901680, 29143818]; RPL11 (IntAct/BioGRID) [PMID 22939629, 25901680, 26344197, 29143818, 35271311]; RPL12 (BioGRID) [PMID 22939629, 26344197]; RPL13 (IntAct/BioGRID) [PMID 22939629, 25901680, 26344197, 29143818]; RPL13A (IntAct/BioGRID) [PMID 25901680, 26344197, 29143818]; RPL14 (IntAct/BioGRID) [PMID 22939629, 25901680, 26344197, 29143818]; RPL15 (IntAct/BioGRID) [PMID 22939629, 25901680, 26344197, 29143818].
RPS20 interacts with RPL17 (IntAct/BioGRID) [PMID 22939629, 25901680, 26344197, 29143818]; RPL18 (IntAct/BioGRID) [PMID 22939629, 25901680, 26344197, 29143818]; RPL18A (IntAct/BioGRID) [PMID 22939629, 25901680, 26344197, 29143818]; RPL19 (IntAct/BioGRID) [PMID 22939629, 25901680, 26344197, 29143818, 35271311]; RPL21 (IntAct/BioGRID) [PMID 22939629, 25901680, 26344197, 29143818]; RPL22 (IntAct/BioGRID) [PMID 25901680, 26344197, 29143818]; RPL23 (IntAct/BioGRID) [PMID 22939629, 25901680, 26344197, 29143818]; RPL23A (IntAct/BioGRID) [PMID 22939629, 25901680, 26344197, 29143818, 34079125]; RPL24 (IntAct/BioGRID) [PMID 22939629, 25901680, 26344197, 29143818]; RPL26 (IntAct) [PMID 25901680, 29143818]; RPL27 (IntAct/BioGRID) [PMID 25901680, 26344197, 29143818]; RPL27A (IntAct/BioGRID) [PMID 22939629, 25901680, 26344197, 29143818]; RPL28 (IntAct) [PMID 25901680, 29143818]; RPL29 (IntAct/BioGRID) [PMID 22939629, 25901680, 29143818]; RPL3 (IntAct/BioGRID) [PMID 22939629, 25901680, 26344197, 29143818]; RPL30 (IntAct/BioGRID) [PMID 25901680, 26344197, 29143818]; RPL31 (IntAct/BioGRID) [PMID 25901680, 26344197, 29143818]; RPL32 (IntAct/BioGRID) [PMID 22939629, 25901680, 29143818]; RPL34 (IntAct/BioGRID) [PMID 25901680, 26344197, 29143818]; RPL35 (IntAct/BioGRID) [PMID 22939629, 25901680, 26344197, 29143818, 33961781]; RPL35A (IntAct/BioGRID) [PMID 25901680, 26344197, 29143818]; RPL36 (IntAct/BioGRID) [PMID 25901680, 26344197, 29143818]; RPL36A (IntAct) [PMID 25901680, 29143818]; RPL37 (IntAct) [PMID 25901680, 29143818]; RPL37A (IntAct/BioGRID) [PMID 22939629, 25901680, 26344197, 29143818].
RPS20 interacts with RPL38 (IntAct/BioGRID) [PMID 25901680, 26344197, 29143818]; RPL39 (IntAct) [PMID 25901680, 29143818]; RPL3L (BioGRID) [PMID 26344197]; RPL4 (IntAct/DIP/BioGRID) [PMID 22939629, 25866880, 25901680, 26344197, 29143818, 35271311]; RPL41 (IntAct) [PMID 25901680, 29143818]; RPL5 (IntAct/DIP/BioGRID) [PMID 22939629, 25866880, 25901680, 26344197, 29143818, 35271311]; RPL6 (IntAct/BioGRID) [PMID 22939629, 25901680, 26344197, 29143818]; RPL7 (IntAct/BioGRID) [PMID 22939629, 25901680, 26344197, 29143818]; RPL7A (IntAct/BioGRID) [PMID 22939629, 25901680, 26344197, 29143818]; RPL8 (IntAct/BioGRID) [PMID 22939629, 25901680, 26344197, 29143818]; RPL9 (IntAct/BioGRID) [PMID 22939629, 25901680, 26344197, 29143818]; RPL9P7 (IntAct/BioGRID) [PMID 22939629, 25901680, 26344197, 29143818]; RPL9P8 (IntAct/BioGRID) [PMID 22939629, 25901680, 26344197, 29143818]; RPLP0 (BioGRID) [PMID 22939629, 26344197]; RPLP0P6 (BioGRID) [PMID 22939629]; RPLP1 (BioGRID) [PMID 26344197]; RPLP2 (BioGRID) [PMID 22939629, 26344197]; RPS10 (IntAct/BioGRID) [PMID 22863883, 25901680, 26344197, 29143818, 33961781, 34079125 and 1 more]; RPS11 (IntAct/BioGRID) [PMID 20951136, 22863883, 25901680, 26344197, 29143818, 35271311]; RPS12 (IntAct/BioGRID) [PMID 20951136, 22863883, 26344197, 29143818, 35831314]; RPS13 (IntAct/BioGRID) [PMID 22863883, 22939629, 25901680, 26344197, 29143818]; RPS14 (IntAct/BioGRID) [PMID 20951136, 22863883, 25901680, 26344197, 29143818, 35831314]; RPS15 (IntAct/BioGRID) [PMID 25901680, 29143818, 35831314]; RPS15A (IntAct/BioGRID) [PMID 22863883, 22939629, 25901680, 26344197, 29143818, 35831314]; RPS16 (IntAct/BioGRID) [PMID 20951136, 22863883, 22939629, 25901680, 26344197, 29143818 and 1 more].
RPS20 interacts with RPS17 (IntAct/BioGRID) [PMID 20951136, 22863883, 25901680, 29143818, 35831314]; RPS18 (IntAct/BioGRID) [PMID 22863883, 25901680, 26344197, 29143818]; RPS19 (IntAct/BioGRID) [PMID 20951136, 22863883, 22939629, 25901680, 26344197, 29143818 and 2 more]; RPS2 (IntAct/BioGRID) [PMID 22863883, 22939629, 25901680, 26344197, 29143818, 33961781 and 2 more]; RPS21 (IntAct/BioGRID) [PMID 20951136, 22939629, 25901680, 29143818, 35831314]; RPS23 (IntAct/BioGRID) [PMID 22863883, 22939629, 25901680, 26344197, 29143818, 35831314]; RPS24 (IntAct/BioGRID) [PMID 22863883, 25901680, 29143818]; RPS25 (IntAct/BioGRID) [PMID 20951136, 22863883, 22939629, 25901680, 26344197, 29143818 and 1 more]; RPS26 (IntAct/BioGRID) [PMID 20951136, 22863883, 22939629, 25901680, 26344197, 29143818]; RPS27 (IntAct/BioGRID) [PMID 22863883, 25901680, 26344197, 29143818, 35831314]; RPS27A (IntAct/BioGRID) [PMID 25901680, 26344197, 29143818]; RPS27L (BioGRID) [PMID 22939629]; RPS28 (IntAct/BioGRID) [PMID 20951136, 22863883, 22939629, 25901680, 29143818, 35831314]; RPS29 (IntAct/BioGRID) [PMID 20951136, 22863883, 25901680, 29143818]; RPS3 (IntAct/DIP/BioGRID) [PMID 22863883, 22939629, 25866880, 25901680, 26344197, 29143818 and 3 more]; RPS3A (IntAct/BioGRID) [PMID 22863883, 22939629, 25901680, 26344197, 29143818, 33961781 and 2 more]; RPS4X (IntAct/BioGRID) [PMID 6188845, 22863883, 22939629, 25901680, 26344197, 29143818]; RPS5 (IntAct/BioGRID) [PMID 22863883, 25901680, 26344197, 29143818, 35831314]; RPS6 (IntAct/DIP/BioGRID) [PMID 22863883, 22939629, 25866880, 25901680, 26344197, 29143818 and 1 more]; RPS7 (IntAct/BioGRID) [PMID 22863883, 25901680, 26344197, 29143818, 35831314]; RPS8 (IntAct/BioGRID) [PMID 22863883, 22939629, 25901680, 26344197, 29143818]; RPS9 (IntAct/BioGRID) [PMID 22863883, 25901680, 26344197, 29143818, 35831314]; RPSA (IntAct/BioGRID) [PMID 22863883, 22939629, 25901680, 26344197, 29143818, 35831314]; RRP7A (BioGRID) [PMID 26344197]; RRS1 (IntAct/BioGRID) [PMID 28514442, 33961781].
RPS20 interacts with RUFY1 (BioGRID) [PMID 36282215]; SCAPER (BioGRID) [PMID 34079125]; SEC61B (BioGRID) [PMID 35271311]; SECISBP2 (BioGRID) [PMID 34079125]; SEMA4A (BioGRID) [PMID 34079125]; SERBP1 (BioGRID) [PMID 22863883, 34079125]; SFN (BioGRID) [PMID 17361185]; SMURF1 (BioGRID) [PMID 23184937]; SND1 (BioGRID) [PMID 22939629, 34079125]; SNRNP70 (BioGRID) [PMID 29802200]; SOX2 (BioGRID) [PMID 21280222]; SP3 (BioGRID) [PMID 15494207]; SPATS2 (BioGRID) [PMID 34079125]; SPATS2L (BioGRID) [PMID 34079125]; SPDL1 (BioGRID) [PMID 30258100]; SPRTN (BioGRID) [PMID 33567341]; SRP19 (BioGRID) [PMID 35271311]; SRP68 (BioGRID) [PMID 35271311]; SRP72 (BioGRID) [PMID 35271311]; SRP9 (BioGRID) [PMID 35271311]; SSB (BioGRID) [PMID 35271311]; STRAP (BioGRID) [PMID 34079125, 35831314]; SUN2 (BioGRID) [PMID 21988832]; SYNCRIP (BioGRID) [PMID 22939629, 34079125]; TAF1 (BIND) [PMID 12808131].
RPS20 interacts with TARDBP (BioGRID) [PMID 20020773]; TCP1 (BioGRID) [PMID 22939629]; TDRD3 (BioGRID) [PMID 34079125]; TFG (BioGRID) [PMID 35831314]; TMEM70 (IntAct) [PMID 27184079]; TNF (BioGRID) [PMID 27545878]; TNFAIP3 (BioGRID) [PMID 34839354]; TNRC6A (BioGRID) [PMID 34079125]; TNRC6B (BioGRID) [PMID 34079125]; TOM1 (BioGRID) [PMID 35831314]; TOP2A (BioGRID) [PMID 35271311]; TOP3B (BioGRID) [PMID 34079125]; TPT1 (IntAct/BioGRID) [PMID 27607350, 35271311]; TRAF6 (BioGRID) [PMID 28024152]; TRIM25 (BioGRID) [PMID 29117863]; TRIM28 (BioGRID) [PMID 29955894, 35831314]; TRIM31 (BioGRID) [PMID 34650049]; TRIM37 (BioGRID) [PMID 33194618]; TRIM67 (BioGRID) [PMID 36215168]; TRIP4 (BioGRID) [PMID 27684187, 34079125]; TSN (BioGRID) [PMID 35831314]; TSNAX (BioGRID) [PMID 35831314]; TSR1 (BioGRID) [PMID 22863883, 35271311]; TTC4 (BioGRID) [PMID 35831314]; TUBGCP2 (BioGRID) [PMID 23443559].
RPS20 interacts with TUFM (BioGRID) [PMID 22939629, 26344197]; TXNIP (BioGRID) [PMID 29378950]; TXNL1 (BioGRID) [PMID 34079125]; UBA52 (IntAct/BioGRID) [PMID 25901680, 26344197, 29143818]; UBA6 (BioGRID) [PMID 35831314]; UBAP2 (BioGRID) [PMID 34079125]; UBAP2L (BioGRID) [PMID 34079125]; UBB (BioGRID) [PMID 26344197]; UBC (BioGRID) [PMID 16196087, 26344197]; UBE2M (BioGRID) [PMID 28581483]; UBE2O (IntAct/BioGRID) [PMID 19549727, 36273042]; UBL4A (BioGRID) [PMID 23246001]; UFL1 (BioGRID) [PMID 32807901]; UPF1 (BioGRID) [PMID 34079125]; USP10 (BioGRID) [PMID 34079125]; USP14 (BioGRID) [PMID 30425250]; USP16 (BioGRID) [PMID 34079125]; USP40 (BioGRID) [PMID 35605301]; VCAM1 (IntAct/BioGRID) [PMID 19738201, 22623428]; VCL (BIND) [PMID 15163412]; VRK1 (BioGRID) [PMID 28927264]; VRK3 (BioGRID) [PMID 28927264]; WIPI1 (BioGRID) [PMID 34079125]; WWP2 (BioGRID) [PMID 31048545]; YAF2 (BioGRID) [PMID 27684187].
RPS20 interacts with YBX1 (BioGRID) [PMID 34079125]; YBX2 (BioGRID) [PMID 33961781]; YBX3 (BioGRID) [PMID 34079125]; YTHDF1 (BioGRID) [PMID 34079125]; YTHDF2 (BioGRID) [PMID 34079125]; YTHDF3 (BioGRID) [PMID 34079125]; ZC3H15 (BioGRID) [PMID 34079125]; ZC3H18 (BioGRID) [PMID 29298432]; ZC3H7A (BioGRID) [PMID 34079125]; ZC3HAV1 (BioGRID) [PMID 34079125]; ZCCHC3 (BioGRID) [PMID 34079125]; ZNF598 (BioGRID) [PMID 34079125, 36302773]; ZRANB1 (BioGRID) [PMID 35944360].
RPS20 is in a complex with FAU (IntAct/CORUM) [PMID 14681386, 14681455, 15883184, 25901680, 30075139]; RACK1 (IntAct) [PMID 14681455, 25901680, 30075139]; RNA18S5 (IntAct) [PMID 14681455, 25901680, 30075139]; RPL10 (CORUM) [PMID 14681386]; RPL10A (CORUM) [PMID 14681386]; RPL11 (CORUM) [PMID 14681386]; RPL12 (CORUM) [PMID 14681386]; RPL13 (CORUM) [PMID 14681386]; RPL13A (CORUM) [PMID 14681386]; RPL14 (CORUM) [PMID 14681386]; RPL15 (CORUM) [PMID 14681386]; RPL17 (CORUM) [PMID 14681386]; RPL18 (CORUM) [PMID 14681386]; RPL18A (CORUM) [PMID 14681386]; RPL19 (CORUM) [PMID 14681386]; RPL21 (CORUM) [PMID 14681386]; RPL22 (CORUM) [PMID 14681386]; RPL23 (CORUM) [PMID 14681386]; RPL23A (CORUM) [PMID 14681386]; RPL24 (CORUM) [PMID 14681386]; RPL26 (CORUM) [PMID 14681386]; RPL27 (CORUM) [PMID 14681386]; RPL27A (CORUM) [PMID 14681386]; RPL28 (CORUM) [PMID 14681386]; RPL29 (CORUM) [PMID 14681386].
RPS20 is in a complex with RPL3 (CORUM) [PMID 14681386]; RPL30 (CORUM) [PMID 14681386]; RPL31 (CORUM) [PMID 14681386]; RPL32 (CORUM) [PMID 14681386]; RPL34 (CORUM) [PMID 14681386]; RPL35 (CORUM) [PMID 14681386]; RPL35A (CORUM) [PMID 14681386]; RPL36 (CORUM) [PMID 14681386]; RPL36A (CORUM) [PMID 14681386]; RPL37 (CORUM) [PMID 14681386]; RPL37A (CORUM) [PMID 14681386]; RPL38 (CORUM) [PMID 14681386]; RPL39 (CORUM) [PMID 14681386]; RPL4 (CORUM) [PMID 14681386]; RPL41 (CORUM) [PMID 14681386]; RPL5 (CORUM) [PMID 14681386]; RPL6 (CORUM) [PMID 14681386]; RPL7 (CORUM) [PMID 14681386]; RPL7A (CORUM) [PMID 14681386]; RPL8 (CORUM) [PMID 14681386]; RPL9 (CORUM) [PMID 14681386]; RPL9P7 (CORUM) [PMID 14681386]; RPL9P8 (CORUM) [PMID 14681386]; RPLP0 (CORUM) [PMID 14681386]; RPLP1 (CORUM) [PMID 14681386].
RPS20 is in a complex with RPLP2 (CORUM) [PMID 14681386]; RPS10 (IntAct/CORUM) [PMID 14681386, 14681455, 15883184, 25901680, 30075139]; RPS11 (IntAct/CORUM) [PMID 14681386, 14681455, 15883184, 25901680, 30075139]; RPS12 (IntAct/CORUM) [PMID 14681386, 14681455, 15883184, 25901680, 30075139]; RPS13 (IntAct/CORUM) [PMID 14681386, 14681455, 15883184, 25901680, 30075139]; RPS14 (IntAct/CORUM) [PMID 14681386, 14681455, 15883184, 25901680, 30075139]; RPS15 (IntAct/CORUM) [PMID 14681386, 14681455, 15883184, 25901680, 30075139]; RPS15A (IntAct/CORUM) [PMID 14681386, 14681455, 15883184, 25901680, 30075139]; RPS16 (IntAct/CORUM) [PMID 14681386, 14681455, 15883184, 25901680, 30075139]; RPS17 (IntAct/CORUM) [PMID 14681386, 14681455, 15883184, 25901680, 30075139]; RPS18 (IntAct/CORUM) [PMID 14681386, 14681455, 15883184, 25901680, 30075139]; RPS19 (IntAct/CORUM) [PMID 14681386, 14681455, 15883184, 25901680, 30075139]; RPS2 (IntAct/CORUM) [PMID 14681386, 14681455, 15883184, 25901680, 30075139]; RPS21 (IntAct/CORUM) [PMID 14681386, 14681455, 15883184, 25901680, 30075139]; RPS23 (IntAct/CORUM) [PMID 14681386, 14681455, 15883184, 25901680, 30075139]; RPS24 (IntAct/CORUM) [PMID 14681386, 14681455, 15883184, 25901680, 30075139]; RPS25 (IntAct/CORUM) [PMID 14681386, 14681455, 15883184, 25901680, 30075139]; RPS26 (IntAct/CORUM) [PMID 14681386, 14681455, 15883184, 25901680, 30075139]; RPS27 (CORUM) [PMID 14681386]; RPS27A (IntAct/CORUM) [PMID 14681386, 14681455, 15883184, 25901680, 30075139]; RPS28 (IntAct/CORUM) [PMID 14681386, 14681455, 15883184, 25901680, 30075139]; RPS29 (IntAct/CORUM) [PMID 14681386, 14681455, 15883184, 25901680, 30075139]; RPS3 (IntAct/CORUM) [PMID 14681386, 14681455, 15883184, 25901680, 30075139]; RPS3A (IntAct/CORUM) [PMID 14681386, 14681455, 15883184, 25901680, 30075139]; RPS4X (CORUM) [PMID 14681386, 15883184].
RPS20 is in a complex with RPS4Y1 (CORUM) [PMID 14681386]; RPS5 (IntAct/CORUM) [PMID 14681386, 14681455, 15883184, 25901680, 30075139]; RPS6 (IntAct/CORUM) [PMID 14681386, 14681455, 15883184, 25901680, 30075139]; RPS7 (IntAct/CORUM) [PMID 14681386, 14681455, 15883184, 25901680, 30075139]; RPS8 (IntAct/CORUM) [PMID 14681386, 14681455, 15883184, 25901680, 30075139]; RPS9 (IntAct/CORUM) [PMID 14681386, 14681455, 15883184, 25901680, 30075139]; RPSA (IntAct/CORUM) [PMID 14681386, 14681455, 15883184, 25901680, 30075139]; UBA52 (CORUM) [PMID 14681386].